Organism: Homo sapiens
Source: Enrichr library BioPlex 2017
Set type: proteins that physically interact with the named protein or belong to its complex
Resource: http://bioplex.hms.harvard.edu/

Genes (12):
CGB2, FAM219A, GATAD2A, GATAD2B, HDAC1, IKZF1, MBD3L1, PHF20L1, RBBP7, TCF19, ZNF219, ZNF800

Gene list: MTA3
